ZSCAN30 (zinc finger and SCAN domain containing 30)
Homo sapiens, ChEA3 tissue library, upper GI

Content: genes co-expressed with the factor in samples of this tissue

Co-expressed genes (300):
MIPOL1, WDPCP, FSIP2, FCRL5, FAM228B, RPAP2, NOPCHAP1, MAB21L3, TMEM212, HLA-DQA1, NEDD4, FRK, SHISA9, TMEM45A, ASTN2, OPHN1, CYP46A1, FBXO15, REL, ADAM32, CFAP54, CLN5, CCDC169, CCDC122, TRAPPC3L,
INTU, SPTLC3, CYSLTR1, CFAP69, PARP15, L2HGDH, TBC1D8B, FAM111B, CCDC144A, GNRHR2, KYNU, IGHVII-30-43, C2CD3, KIAA1328, KPNA5, PCDHA4, ZC3H11D, MTRFR, BLOC1S6, SRD5A1, FAM241A, RP11-749H20.3, SZT2, ADAMTSL3, GRAMD4P3,
SPP2, SOD2, DDHD1, XAF1, SULT1B1, ZNF774, GPR137C, CFLAR, TTC7B, ASB3, SAG, REXO1L1P, ARMC10, CHST12, LCLAT1, HTN1, ZNF37A, SYTL2, SLC35E3, FTO, CACNA1A, SPINK9, SCD5, SFT2D2, MMS22L,
HNRNPA1P54, AC009299.4, NFX1, ATP9B, ZNF493, ZNF480, KLRD1, MORC4, ORC4, PDE3B, KCNJ15, TRIM72, ZNF471, AC109486.1, PUS7L, XRCC2, LINC02898, RP11-536C10.3, ATXN3, NXNL2, CT45A8, RP11-91J3.1, CCDC144BP, PSG6, AC005255.6,
TFPI, NPM1P40, CTD-2267D19.7, RPL7P35, MCF2L2, PGBD4, SMAD2, TRIM73, USP33, FBXL18, SPATA6L, POTEC, HELB, KCNV1, RPS6KA5, ZNF37BP, SCAND2P, SCLY, RP3-428A13.1, RILPL1, NEUROD2, RP11-153M7.3, RCC2P3, STK3, TPH2,
CTD-2062F14.2, TCAF2, AP002962.1, ZAN, RP11-580J4.1, CCND3P2, RP11-126M14.1, BTBD1, AL023875.1, CSN2, SLC35F4, OR5AK3P, DPPA4, ZNF445, KARS1P3, GDPGP1, SSH1, ADAMTS4, KCNE4, COL8A1, AC131056.6, ABCC9, RP11-312A15.1, SAGE1, OR8K2P,
ZNF397, MTO1, ZNF121, CLN3, RP11-192C21.3, CT476828.21, CT476828.5, MTHFD2P1, TPRXL, TAF8, RP5-1000K24.2, LPIN1, SLCO6A1, CDKL5, KIR3DX1, RP11-769N22.2, RP11-347C12.12, LRRC69, SLC9A4, GBP4, RP11-640I15.2, RPGRIP1, AL136097.1, ACBD7, YIPF4,
SLFN12L, EIF4E, ORC6, ZNF280D, KCNJ3, AC008810.1, AL135745.1, VSTM1, PEAK1, SDC3, ARHGAP28, KLHL34, RP11-570J4.2, ZBTB25, TOPAZ1, ZBTB8B, RBM22P6, FYB2, PHB1P8, AC008914.1, SRGAP2B, NXPE3, CYP4F9P, ACOT11, RP11-11L12.2,
MGAT4C, PDGFA, RP11-325O24.5, ERVW-1, RP11-274M17.1, OR4K1, HSPA4, AC139085.2, OR4N2, SCIN, HTRA4, USP8, SLC22A14, CHST5, PIAS2, MOSPD2, KLLN, PRRG3, AC073333.1, TEX35, MARK2P10, RP11-113I24.1, CTB-31N19.2, ADH4, TCTN1,
RP11-286N22.8, ZNF431, EFR3B, ARHGAP22, RP11-290O12.1, AIMP1P2, RNFT1P3, GPALPP1, PCDHB1, ZNF7, ZNF506, CPB1, FER, ZNHIT1, ZNF70, TSLIG3C, RPS4XP5, GOLGA8G, HEPACAM, PRAMENP, OR13C5, PTGIR, LILRB4, POLR2J3, TIMM50,
C15orf40, KRT18P35, CTD-2045M21.1, LPAL2, ZNF224, RP11-96J15.1, FBXO48, RP11-483E23.9, MYO15A, CYP2C9, ATP5F1A, RP11-574M7.1, DNAJC10, RP5-891H21.5, MTCO3P20, RPL21P108, RP11-24M17.5, FAM221A, B3GAT1, CFAP251, ORAI2, GJA8, TFDP2, GPR85, FAM47DP,
FTLP4, OR5A1, GSTO2, ODF2L, GPM6A, AC009060.1, EFCAB3, RXFP2, RP4-744I24.4, AF111168.1, SP100, NAV3, MAGEB18, HS3ST3B1, AC008686.1, ATP10B, CUL4AP1, ZNF268, ZNF26, TAAR5, MT-ND4L, OR4A49P, CCL5, WTIP, GOLGA8EP
